Organism: Homo sapiens
Source: Enrichr library Rummagene signatures
Set type: gene sets mined from supplementary tables of open-access papers
Resource: https://rummagene.com/

Labelled up (1037):
ABHD11, ABHD14B, ABHD17C, ABI3BP, ABTB1, ACBD3, ACSL4, ACTG1, ADAMTS15, ADAP1, ADM, AEBP2, AFF4, AGPAT1, AGPAT2, AHR, AIP, AKR1B10, AKR1B15, ALDH1A3, ALDOA, AMN, ANAPC11, ANGPTL8, ANKHD1,
ANKHD1-EIF4EBP3, ANKRD22, ANKRD37, ANO9, AP2S1, APRT, AQP5, AREG, ARF1, ARFIP1, ARFIP2, ARFRP1, ARHGAP30, ARHGDIG, ARL16, ARL4C, ARL5B, ARL6IP1, ARL6IP4, ARL8B, ARPC1A, ARPC4, ARPC5L, ARRDC1, ARTN,
ASPHD1, ATAT1, ATF3, ATF6B, ATF7, ATG9B, ATP1B1, ATP5F1D, ATP5MC2, ATP6AP2, ATP6V1A, ATP6V1G1, ATXN2, AUP1, AURKC, B3GNT8, BABAM1, BABAM2, BAD, BAG4, BAIAP2L2, BBC3, BBLN, BCKDK, BCL10,
BCL2L1, BCL3, BCL6, BCOR, BHLHE40, BIK, BLOC1S1, BRI3, BROX, BTG1, BTG2, C1QL1, CA12, CA2, CA9, CAB39, CABLES2, CACNB1, CACUL1, CAMK2D, CAMK2N1, CARD19, CARS1, CATSPERB, CBFB,
CBLC, CBX4, CBY1, CCDC124, CCDC24, CCDC85B, CCDC9, CCDC91, CCN2, CCNC, CCNG2, CCNI, CD44, CD81, CDC25B, CDC34, CDC42EP5, CDC50A, CDH24, CDIPT, CDK16, CDK17, CDK2AP2, CDKN1A, CDKN1B,
CDKN1C, CDX1, CDX2, CEACAM1, CEACAM5, CEACAM6, CEACAM7, CEBPB, CELF1, CENATAC, CENPT, CEP131, CERS5, CHAC1, CHCHD10, CHCHD5, CHKA, CHMP4B, CHMP4BP1, CITED4, CKB, CLASRP, CLDN12, CLDN15, CLDN4,
CLDN9, CLIC1, CLIC3, CLK3, CMPK2, CMTM3, CNN2, CNOT9, COA8, COL16A1, COL7A1, COMTD1, COPE, COQ10B, CORO7, COTL1, COX6B2, CPEB2, CPEB3, CPEB4, CPNE1, CPNE7, CRACR2B, CRY2, CSNK2B,
CST3, CTDNEP1, CTNND1, CTSD, CUTA, CXADR, CXCL1, CXCL2, CXCL3, CXXC5, CYP1A1, CYP1B1, CYSRT1, DAP, DAPK3, DCAF15, DCUN1D3, DDAH2, DDIT3, DDIT4, DDX39A, DENND6A, DEPP1, DGKE, DHCR7,
DHRS4, DHRS4L1, DHRS4L2, DLG4, DLGAP4, DLK2, DNAJC4, DNM1, DPM2, DPM3, DPYSL2, DRC10, DSC2, DUSP1, DUSP10, DUSP4, DUSP5, DUSP6, E2F3, EAF1, EBP, ECH1, EDC3, EDN2, EEIG1,
EFNA1, EHD2, EIF3K, EIF4EBP1, EIF5A, EIF5AL1, ELAVL1, ELF3, ELOB, ELOVL1, ELOVL5, EMP2, ENKD1, ENO2, ENTPD8, EOLA1, EOLA2, EPOR, EPS8L1, EREG, ERN2, ERRFI1, ETS2, EVA1B, EZR,
FA2H, FAAP20, FADS3, FAM107B, FAM174C, FAM227A, FAM50A, FAM89B, FAU, FBL, FBLIM1, FBP1, FBXL12, FBXL15, FBXO46, FCHO1, FEM1B, FEM1C, FGF19, FGFBP1, FHL2, FKBP1B, FOS, FOXA2, FOXA3,
FOXJ3, FOXO3, FPGS, FSCN1, FTL, FUT1, FXYD5, G0S2, GABARAPL2, GABBR1, GABRP, GAD1, GADD45B, GALE, GAN, GATA6, GATAD2B, GBE1, GCOM1, GDF15, GFPT1, GIPR, GLIS3, GMDS, GMPPA,
GNA15, GNAS, GNAZ, GNB1, GNB2, GOLPH3, GOLT1A, GPATCH3, GPCPD1, GPI, GPN2, GPRC5A, GPRC5C, GPS1, GPX1, GRAMD1A, GRB7, GRINA, GRPEL2, GSTP1, GTF2A1, GTF3C5, GUK1, GZF1, H1-0,
H1-10, H1-3, H2BC18, H2BC5, H3-3A, H3-5, HBEGF, HCFC1R1, HDGFL2, HDHD3, HECA, HEG1, HERPUD1, HES5, HID1, HIGD2A, HIGD2B, HILPDA, HINFP, HJURP, HM13, HMGB2, HMGCR, HMGCS1, HNRNPC,
HNRNPCL1, HNRNPCL2, HNRNPCL4, HNRNPK, HNRNPR, HPCAL1, HRAS, HS3ST1, HSBP1L1, HSD17B7, HSPA1A, HSPA1B, HTR1D, ID2, ID3, IER2, IER3, IFI27, IFI27L1, IFI27L2, IFRD1, IGFBP1, IGFBP3, IGFBP7, IL3RA,
INAFM1, INO80C, INSIG1, IRF1, IRF6, IRF7, ISG15, ISM2, ISOC2, ISY1, ISY1-RAB43, ISYNA1, JMJD6, JPT1, JSRP1, JUN, JUNB, JUND, KBTBD2, KCNK5, KCNN4, KCTD5, KDELR1, KDELR2, KDSR,
KHDC4, KIF12, KISS1, KISS1R, KLC1, KLF3, KLF4, KLF5, KLK1, KMT5C, KRT10, KRT16, KRT17, KRT18, LAMP1, LAMTOR4, LDAF1, LDLR, LENG8, LGALS9, LGALS9B, LGALS9C, LGMN, LHFPL2, LMAN1,
LMNA, LMNTD2, LMO7, LNX2, LOXL4, LPAR5, LPCAT4, LRFN4, LRRC42, LRRC69, LSM4, LSMEM1, LTB, LTB4R, LUC7L, LURAP1L, LY6E, LY75, LY75-CD302, LYPLA2, MAFF, MAMSTR, MAP1LC3A, MAP1LC3B, MAP1LC3B2,
MAP2K1, MAPK3, MAPK9, MAPRE3, MARCKSL1, MARK4, MAX, MB21D2, MBOAT7, MCU, MDH2, MDM4, ME1, MED11, MEF2C, MEF2D, METRNL, METTL26, MEX3C, MICA, MICB, MICOS13, MIDN, MLF2, MLPH,
MMP14, MNT, MOB1B, MOB2, MORF4L1, MPZL3, MRGBP, MRPL14, MRPL23, MRPL28, MRPS35, MRPS6, MSMO1, MSRA, MT-ATP6, MT-ATP8, MT-CO2, MT-CO3, MT-CYB, MT-ND1, MT-ND2, MT-ND3, MT-ND4, MT-ND4L, MT-ND5,
MTHFD2, MTMR10, MTPN, MUC1, MUC20, MUC4, MVD, MX1, MX2, MXD1, MYADM, MYO6, MYZAP, MZT2A, MZT2B, NAA10, NAA16, NAPEPLD, NCBP2AS2, NDEL1, NDUFA11, NDUFA13, NDUFB10, NDUFB8, NDUFS6,
NDUFV1, NECAB3, NECTIN4, NELFA, NENF, NFE2L2, NFIB, NFIL3, NFKBIA, NHERF2, NHLRC2, NKIRAS2, NKRF, NLGN2, NLRC5, NME3, NOCT, NOTCH3, NOXA1, NPC1L1, NPDC1, NPTN, NR1D1, NR1D2, NR4A1,
NRBP2, NRM, NT5C, NTN4, NUAK2, NUDT4, NUTF2, OASL, OAZ1, OGA, OLFM4, ONECUT2, ONECUT3, OR10H1, OR10H2, OR10H5, ORMDL3, OSGIN2, OTUD1, OTUD3, OVOL1, OXSR1, PABIR1, PABIR2, PABPC1,
PABPC3, PABPN1, PAFAH1B2, PAFAH1B3, PAK2, PALM3, PAN3, PARD6B, PARL, PATL1, PBXIP1, PCBP2, PCBP4, PCGF1, PCGF2, PCK1, PCOLCE, PCSK4, PCSK9, PDAP1, PDE12, PDE9A, PDK4, PDLIM1, PDLIM4,
PEDS1, PEDS1-UBE2V1, PEMT, PER1, PERM1, PERP, PFDN6, PFN1, PGGHG, PGP, PHF1, PHF23, PHLDA1, PHLDA2, PHLDA3, PHPT1, PICALM, PICK1, PIDD1, PIH1D1, PIM1, PIM3, PIP4P1, PITX1, PLA2G15,
PLA2G3, PLAUR, PLBD2, PLCXD1, PLEKHH3, PLEKHO1, PLK3, PLLP, PLOD2, PLPP2, PMF1, PMF1-BGLAP, PMP22, PMPCA, POLR2I, POLR2J, POLR2J2, POLR2J3, POLR2M, POU2F1, PPDPF, PPP1R14A, PPP1R14B, PPP1R14C, PPP1R15A,
PPP1R18, PPP1R3B, PPP2CA, PPP3R1, PRDM1, PRDX3, PRKCG, PROC, PROSER2, PRPS2, PRR13, PRRC2C, PRSS1, PRSS2, PRSS22, PRSS3, PRSS3P2, PSAPL1, PSAT1, PSG1, PSG3, PSG4, PSG6, PSG7, PSG8,
PSG9, PSMA1, PSMC3, PTGES3, PTP4A1, PTPN12, PXDC1, QPCTL, QTRT1, R3HDM4, RAB12, RAB13, RAB14, RAB1A, RAB21, RAB25, RAB2A, RAB3IL1, RAB5A, RAB5C, RAB6A, RAB6C, RAB6D, RAB9A, RABAC1,
RAC1, RAD21, RAD23B, RAD9A, RALA, RALY, RANBP9, RAP2C, RARRES1, RASSF7, RBCK1, RBM15, RBM27, RBPMS, RCOR1, RDH11, REEP4, RFNG, RGL3, RGMB, RGS11, RHBDD2, RHEB, RHOC, RHOD,
RHOG, RHPN1, RHPN2, RHPN2P1, RLIM, RMND5A, RNF11, RNF111, RNF126, RNF168, RNF186, RNF39, ROBO3, RPIA, RPL13, RPL13A, RPL18, RPL18A, RPL19, RPL28, RPL3, RPL36, RPL37A, RPL37AP8, RPL7A,
RPL8, RPLP1, RPP25, RPS15, RPS16, RPS17, RPS19, RPS19BP1, RPS2, RPS26, RPS26P11, RPS27A, RPS28, RPS3, RPS5, RPS9, RRAD, RRAGC, RRAGD, RRAS2, RRBP1, RREB1, RTF1, RTL8A, RTL8B,
RTL8C, RTN3, RTN4R, RUNX3, RYBP, S100A11, S100A14, S100A16, SAMD1, SARAF, SAT2, SBDS, SCAMP1, SCAND1, SCD, SCNN1A, SDCBP, SDCBP2, SDHAF2, SEC24A, SEC24B, SEC24D, SEC61A1, SECTM1, SELENOH,
SEMA3B, SEMA7A, SERPINE2, SERTAD2, SERTAD3, SET, SETD1B, SETD3, SETSIP, SFN, SGSH, SGSM3, SH3BGRL2, SH3RF1, SHF, SHMT2, SHOC2, SHPK, SIGIRR, SIK1, SIPA1, SIRT1, SIRT6, SKIL, SLAIN2,
SLC15A3, SLC16A1, SLC17A9, SLC19A2, SLC1A5, SLC20A1, SLC25A25, SLC25A29, SLC29A1, SLC29A2, SLC2A1, SLC34A2, SLC35A1, SLC35A3, SLC3A2, SLC75A1, SLC7A5, SLC9A1, SLCO1B1, SLCO1B3, SLCO1B7, SMAD7, SMIM1, SMIM15, SMIM3,
SMIM35, SMOC1, SMTN, SNRK, SNRPB, SNRPN, SNTB1, SNURF, SNX16, SPG21, SPIN4, SPINT1, SPPL3, SQLE, SQOR, SREBF1, SRGAP1, SRRM1, SRSF2, ST3GAL4, STARD10, STARD4, STK39, STRN3, STX4,
STX6, STXBP1, STXBP2, STYX, SUDS3, SULT2B1, SYCE1L, SYNE4, SYT8, TAB2, TAF10, TAP2, TAPBP, TARDBP, TAX1BP3, TBL1XR1, TBX3, TBX6, TCF7L2, TEAD2, TFF3, TFG, TGFB1, TGFB1I1, TGFBI,
TGIF2, THOC6, TIMM13, TIMM17B, TIMP1, TIMP2, TINAGL1, TIPARP, TJAP1, TK1, TLDC2, TM6SF2, TMBIM1, TMED7, TMED7-TICAM2, TMEM120B, TMEM134, TMEM141, TMEM150B, TMEM160, TMEM191B, TMEM191C, TMEM208, TMEM219, TMEM234,
TMEM238, TMEM238L, TMEM248, TMEM33, TMEM41B, TMEM74B, TMEM91, TMUB1, TMUB2, TNF, TNFRSF11A, TNFRSF12A, TNFRSF14, TNFRSF1A, TNFRSF21, TNFSF12, TNFSF12-TNFSF13, TNFSF9, TNS4, TOX3, TP53INP2, TPBG, TPD52, TPGS1, TPM2,
TPP1, TPRA1, TRAPPC6B, TRIB3, TRIM54, TRPM5, TSC22D1, TSC22D2, TSC22D3, TSKU, TSPO, TSPYL2, TUBB, TUFT1, TVP23B, TVP23C, TVP23C-CDRT4, UBAC2, UBALD1, UBALD2, UBAP2, UBE2A, UBE2B, UBE2G1, UBE2H,
UBE2K, UBE2M, UBOX5, UBQLN1, UBQLN2, UBTD1, UBXN1, UBXN11, UCN, UGCG, UPK3A, URAD, USP10, USP12, VAMP2, VASP, VDAC1, VEGFB, VIPR1, VKORC1, VPS28, VPS37D, VPS9D1, WASL, WBP2,
WDR26, WDR83OS, WEE1, WFDC2, WFS1, WIPF3, WSB1, XAB2, YARS1, YJU2B, YOD1, YPEL3, YWHAG, YWHAZ, ZDHHC18, ZFAND2B, ZFAND3, ZFAND5, ZFAND6, ZFP36, ZFP36L1, ZFP36L2, ZFP91, ZFPM1, ZMAT3,
ZMYM3, ZMYND19, ZNF217, ZNF358, ZNF524, ZNF579, ZNHIT1, ZNRF1, ZRSR2, ZRSR2P1, ZSWIM6, ZYX

Set: PMC7553275-ppat.1008851.s008.xlsx-up Hs Sig 0 05-GeneSymbol
Study: PMC7553275
